Disease: Leber congenital amaurosis 5
Species: Danio rerio
Database: Alliance of Genome Resources disease annotations
Description: A Leber congenital amaurosis that is characterized by severe visual dysfunction, nystagmus, the oculodigital sign, and a normal fundus with onset in infancy and has material basis in mutation in the LCA5 gene on chromosome 6q14.1.
Identifier: DOID:0110215
Synonyms: LCA5; LCA5-related condition; LCA5-related disorders; LCA5-related retinopathy; Leber congenital amaurosis, type 5
Parent terms: is a autosomal recessive disease; is a Leber congenital amaurosis
Evidence codes: IEA electronic annotation

Associated genes (1):
- lca5 (lebercilin LCA5): implicated via orthology, IEA based on LCA5 (Hsa), Lca5 (Mmu)
